Curated Gene Ontology annotations of one organism
Evidence codes: EXP inferred from experiment; IDA direct assay; IEP expression pattern; IMP mutant phenotype; IPI physical interaction; ISS sequence or structural similarity; NAS non-traceable author statement; TAS traceable author statement

DNA recombination (biological process, GO:0006310)
- sbcC-1 (Rad50/SbcC-type AAA domain-containing protein): involved in, NAS PMID:14671304
- sbcC-2 (Rad50/SbcC-type AAA domain-containing protein): involved in, NAS PMID:14671304

DNA replication (biological process, GO:0006260)
- sbcC-1: involved in, NAS PMID:14671304
- sbcC-2: involved in, NAS PMID:14671304

SOS response (biological process, GO:0009432)
- lexA2 (LexA repressor 2): involved in, EXP PMID:12670973
- dinB (DNA polymerase IV): involved in, EXP PMID:12670973

anaerobic electron transport chain (biological process, GO:0019645)
- omcC (C-type polyheme cytochrome OmcC): involved in, IDA PMID:11563978

anaerobic respiration (biological process, GO:0009061)
- sfrB (NADPH-Fe(3+) oxidoreductase subunit beta): involved in, TAS PMID:11443080
- sfrA (NADPH-Fe(3+) oxidoreductase subunit alpha): involved in, TAS PMID:11443080

glycerol metabolic process (biological process, GO:0006071)
- glpK (Glycerol kinase): involved in, ISS

negative regulation of DNA-templated transcription (biological process, GO:0045892)
- lexA2: involved in, EXP PMID:12670973
- hgtR (Hydrogen-dependent growth transcriptional repressor): involved in, IEP PMID:19939938

nucleobase-containing compound metabolic process (biological process, GO:0006139)
- GSU0763 (UvrD-like helicase C-terminal domain-containing protein): involved in, NAS PMID:14671304

pilus assembly (biological process, GO:0009297)
- pilA-N (Geopilin domain 1 protein): involved in, IMP PMID:15973408

positive regulation of DNA-templated transcription (biological process, GO:0045893)
- pilR (Sigma-54-dependent transcriptional response regulator PilR): involved in, IEP PMID:20708667

reductive iron assimilation (biological process, GO:0033215)
- ompJ (Outer membrane channel OmpJ): involved in, IMP PMID:16000176

regulation of DNA-templated transcription (biological process, GO:0006355)
- rpoN (RNA polymerase sigma-54 factor RpoN): involved in, IEP PMID:19624843

(R)-citramalate synthase activity (molecular function, GO:0043714)
- cimA ((R)-citramalate synthase): enables, EXP PMID:18245290

ATP:3'-cytidine-cytidine-tRNA adenylyltransferase activity (molecular function, GO:0052929)
- GSU1581 (A-adding tRNA nucleotidyltransferase): enables, EXP PMID:18952795

CC tRNA cytidylyltransferase activity (molecular function, GO:0052927)
- GSU2184 (CC-adding tRNA nucleotidyltransferase): enables, EXP PMID:18952795

DNA-binding transcription activator activity (molecular function, GO:0001216)
- gnfM (DNA-binding transcriptional regulator NtrC): enables, IPI with RefSeq:NC_002939.5 PMID:20660485; enables, IMP PMID:20660485

DNA-binding transcription repressor activity (molecular function, GO:0001217)
- hgtR: enables, IPI with RefSeq:NC_002939.5 PMID:19939938

L-serine ammonia-lyase activity (molecular function, GO:0003941)
- tdcB (L-threonine ammonia-lyase): enables, EXP PMID:18245290

electron transfer activity (molecular function, GO:0009055)
- omcC: enables, IDA PMID:11563978

exonuclease activity (molecular function, GO:0004527)
- sbcC-1: enables, NAS PMID:14671304
- sbcC-2: enables, NAS PMID:14671304

glycerol kinase activity (molecular function, GO:0004370)
- glpK: enables, ISS

helicase activity (molecular function, GO:0004386)
- GSU0763: enables, NAS PMID:14671304

oxidoreductase activity (molecular function, GO:0016491)
- sfrB: enables, IDA PMID:11443080

oxidoreductase activity, acting on NAD(P)H (molecular function, GO:0016651)
- sfrA: enables, IDA PMID:11443080

sequence-specific DNA binding (molecular function, GO:0043565)
- lexA1 (LexA repressor 1): enables, IMP PMID:12670973

threonine deaminase activity (molecular function, GO:0004794)
- tdcB: enables, EXP PMID:18245290

transcription cis-regulatory region binding (molecular function, GO:0000976)
- gnfM: enables, IPI with RefSeq:NC_002939.5 PMID:20660485; enables, IMP PMID:20660485
- hgtR: enables, IPI with RefSeq:NC_002939.5 PMID:19939938

cell outer membrane (cellular component, GO:0009279)
- omcS (C-type cytochrome OmcS): located in, EXP PMID:16332857; located in, EXP PMID:21236241; located in, EXP PMID:20400557

cell surface (cellular component, GO:0009986)
- omcS: located in, EXP PMID:21236241; located in, EXP PMID:20400557; located in, EXP PMID:16332857

plasma membrane (cellular component, GO:0005886)
- imcH (Cytochrome c-type protein ImcH): located in, EXP PMID:25425235

protein-DNA complex (cellular component, GO:0032993)
- gnfM: part of, IPI with RefSeq:NC_002939.5 PMID:20660485; part of, IMP PMID:20660485
- hgtR: part of, IPI with RefSeq:NC_002939.5 PMID:19939938
- lexA1: part of, IMP PMID:12670973

Organism: Geobacter sulfurreducens PCA
